Granulocyte, Lung, Lung Cancer
Mus musculus, CellMarker 2.0

Cell Ontology: CL:0000094
Papers: Lipopolysaccharide-Mediated Chronic Inflammation Promotes Tobacco Carcinogen-Induced Lung Cancer and Determines the Efficacy of Immunotherapy. Cancer research 2020 (PMID 33122306)
Tissue: Lung
Condition: Lung Cancer

Marker genes (2):
- Itgam (integrin alpha M): experiment (PMID 33122306)
- Ly6g (lymphocyte antigen 6 family member G): experiment (PMID 33122306)
